GO term: nuclear polyadenylation-dependent CUT catabolic process
Species: Gallus gallus
Database: Gene Ontology annotations
Description: The chemical reactions and pathways occurring in the nucleus and resulting in the breakdown of a cryptic unstable transcript (CUT), initiated by the enzymatic addition of a sequence of adenylyl residues (polyadenylation) at the 3' end the target CUT.
Identifier: GO:0071039
Parent terms: is a nuclear RNA surveillance; is a CUT catabolic process
Aspect: biological process
Evidence codes: IBA biological aspect of ancestor

Genes annotated directly (2):
- ZCCHC7 (zinc finger CCHC-type containing 7): involved in, IBA
- EXOSC10 (exosome component 10): involved in, IBA
